Curated Gene Ontology annotations of one organism
Evidence codes: ISS sequence or structural similarity

G protein-coupled receptor signaling pathway (biological process, GO:0007186)
- cga (Glycoprotein hormones alpha chain): involved in, ISS

carbohydrate metabolic process (biological process, GO:0005975)
- cs (Citrate synthase, mitochondrial): involved in, ISS

positive regulation of steroid biosynthetic process (biological process, GO:0010893)
- cga: involved in, ISS

proton motive force-driven ATP synthesis (biological process, GO:0015986)
- mt-atp6 (ATP synthase F(0) complex subunit a): involved in, ISS

proton transmembrane transport (biological process, GO:1902600)
- mt-atp6: involved in, ISS

regulation of signaling receptor activity (biological process, GO:0010469)
- cga: involved in, ISS

removal of superoxide radicals (biological process, GO:0019430)
- mb (Myoglobin): involved in, ISS

citrate synthase activity (molecular function, GO:0036440)
- cs: enables, ISS

follicle-stimulating hormone activity (molecular function, GO:0016913)
- cga: enables, ISS

identical protein binding (molecular function, GO:0042802)
- cs: enables, ISS

nitrite reductase activity (molecular function, GO:0098809)
- mb: enables, ISS

oxygen carrier activity (molecular function, GO:0005344)
- mb: enables, ISS

peroxidase activity (molecular function, GO:0004601)
- mb: enables, ISS

proton channel activity (molecular function, GO:0015252)
- mt-atp6: enables, ISS

extracellular region (cellular component, GO:0005576)
- pomc (Pro-opiomelanocortin): located in, ISS
- cga: located in, ISS

follicle-stimulating hormone complex (cellular component, GO:0016914)
- cga: part of, ISS

mitochondrial inner membrane (cellular component, GO:0005743)
- P80978 (Cytochrome c oxidase subunit 6C-2): located in, ISS
- P80971 (Cytochrome c oxidase subunit 4 isoform 2, mitochondrial): located in, ISS
- P80981 (Cytochrome c oxidase subunit 7B-liver, mitochondrial): located in, ISS
- P80974 (Cytochrome c oxidase subunit 5B, mitochondrial): located in, ISS
- P80982 (Cytochrome c oxidase polypeptide 7C, mitochondrial): located in, ISS
- P80973 (Cytochrome c oxidase subunit 5A-2, mitochondrial): located in, ISS
- P80975 (Cytochrome c oxidase subunit 6A, mitochondrial): located in, ISS
- P80980 (Cytochrome c oxidase subunit 7B-heart, mitochondrial): located in, ISS
- P80972 (Cytochrome c oxidase subunit 5A-1, mitochondrial): located in, ISS
- P80983 (Cytochrome c oxidase subunit 8B, mitochondrial): located in, ISS
- Q9I8U0 (Cytochrome c oxidase subunit 4 isoform 1, mitochondrial): located in, ISS
- P80984 (Cytochrome c oxidase subunit 8A, mitochondrial): located in, ISS
- P80979 (Cytochrome c oxidase subunit 7A, mitochondrial): located in, ISS
- P80976 (Cytochrome c oxidase subunit 6B): located in, ISS
- P80977 (Cytochrome c oxidase subunit 6C-1): located in, ISS

mitochondrial matrix (cellular component, GO:0005759)
- cs: located in, ISS

proton-transporting ATP synthase complex (cellular component, GO:0045259)
- mt-atp6: part of, ISS

sarcoplasm (cellular component, GO:0016528)
- mb: located in, ISS

Organism: Thunnus obesus
